# MP_VASCULAR_RING

Organism: Mus musculus
Source: MSigDB 2026.2.Mm, Mammalian Phenotype Ontology

the trachea and esophagus are completely encircled by connected segments of the aortic arch and its branches

Members (32):
- Ccdc39 (coiled-coil domain containing 39)
- Lrp2 (low density lipoprotein receptor-related protein 2)
- Slit2 (slit guidance ligand 2)
- Dnm2 (dynamin 2)
- Prdm1 (PR domain containing 1, with ZNF domain)
- Aldh1a2 (aldehyde dehydrogenase family 1, subfamily A2)
- Cited2 (Cbp/p300-interacting transactivator, with Glu/Asp-rich carboxy-terminal domain, 2)
- Ltbp1 (latent transforming growth factor beta binding protein 1)
- Eya1 (EYA transcriptional coactivator and phosphatase 1)
- Tbc1d32 (TBC1 domain family, member 32)
- Lama5 (laminin, alpha 5)
- Dnah5 (dynein, axonemal, heavy chain 5)
- Tbx1 (T-box 1)
- Nrp1 (neuropilin 1)
- Qsox1 (quiescin Q6 sulfhydryl oxidase 1)
- Cxcr4 (C-X-C motif chemokine receptor 4)
- Ephb4 (Eph receptor B4)
- Ift27 (intraflagellar transport 27)
- Invs (inversin)
- Ermp1 (endoplasmic reticulum metallopeptidase 1)
- Plxnd1 (plexin D1)
- Vegfa (vascular endothelial growth factor A)
- Pdgfrb (platelet derived growth factor receptor, beta polypeptide)
- Pigv (phosphatidylinositol glycan anchor biosynthesis, class V)
- Pitx2 (paired-like homeodomain transcription factor 2)
- Dnah11 (dynein, axonemal, heavy chain 11)
- Amn (amnionless)
- Vangl2 (VANGL planar cell polarity 2)
- Foxh1 (forkhead box H1)
- Ndst1 (N-deacetylase/N-sulfotransferase (heparan glucosaminyl) 1)
- Cfc1 (cryptic, EGF-CFC family member 1)
- Pcsk5 (proprotein convertase subtilisin/kexin type 5)

Exact source: MP:0010466
